Vagina (part 4 of 4)
Homo sapiens, Enrichr library Jensen TISSUES

Set type: genes or proteins expressed in a tissue or cell type
Resource: http://tissues.jensenlab.org/

Genes, continued:
SEZ6, SF1, SF3A1, SF3A2, SF3A3, SF3B1, SF3B2, SF3B3, SF3B5, SF3B6, SFMBT1, SFMBT2, SFN, SFPQ, SFRP5, SFSWAP, SFT2D1, SFT2D2, SFTPA1, SFTPA2, SFTPC, SFXN1, SFXN4, SFXN5, SGCA,
SGCG, SGF29, SGK1, SGMS1, SGO1, SGO2, SGPP1, SGSH, SGSM1, SGSM2, SGSM3, SGTA, SH2B2, SH2B3, SH2D1B, SH2D3A, SH2D3C, SH2D4A, SH2D4B, SH2D5, SH2D6, SH3BGRL2, SH3BP2, SH3BP4, SH3BP5L,
SH3D19, SH3GL1, SH3GL2, SH3GLB1, SH3GLB2, SH3PXD2A, SH3PXD2B, SH3RF3, SH3TC1, SH3TC2, SH3YL1, SHANK1, SHANK2, SHARPIN, SHB, SHC1, SHC2, SHC3, SHCBP1, SHE, SHFL, SHH, SHISA2, SHISA5, SHISA6,
SHISAL1, SHKBP1, SHLD2, SHMT1, SHMT2, SHOC2, SHPRH, SHQ1, SHROOM2, SHROOM4, SHTN1, SIAE, SIAH1, SIDT1, SIGLEC8, SIGLEC9, SIGLECL1, SIGMAR1, SIK1, SIK2, SIK3, SIKE1, SIL1, SIM1, SIM2,
SIN3A, SIN3B, SIPA1L2, SIPA1L3, SIRAL1, SIRPA, SIRPB2, SIRT1, SIRT3, SIRT5, SIRT7, SIT1, SIX2, SIX4, SKA1, SKA2, SKA3, SKIC8, SKIDA1, SKIL, SKP1, SKP2, SLAIN1, SLAMF9, SLBP,
SLC10A3, SLC10A6, SLC10A7, SLC11A1, SLC11A2, SLC12A3, SLC12A4, SLC12A7, SLC12A8, SLC13A1, SLC13A3, SLC13A4, SLC13A5, SLC14A2, SLC15A1, SLC15A3, SLC16A1, SLC16A14, SLC16A2, SLC16A3, SLC16A4, SLC16A9, SLC17A3, SLC17A5, SLC17A9,
SLC18A2, SLC18B1, SLC19A3, SLC1A1, SLC1A4, SLC1A5, SLC1A6, SLC20A1, SLC22A16, SLC22A17, SLC22A2, SLC22A23, SLC22A24, SLC22A3, SLC22A7, SLC23A2, SLC23A3, SLC24A2, SLC25A1, SLC25A10, SLC25A12, SLC25A17, SLC25A21, SLC25A22, SLC25A24,
SLC25A26, SLC25A27, SLC25A30, SLC25A32, SLC25A33, SLC25A37, SLC25A38, SLC25A53, SLC26A1, SLC26A11, SLC26A6, SLC26A8, SLC27A3, SLC27A4, SLC27A6, SLC28A2, SLC28A3, SLC29A1, SLC29A2, SLC2A1, SLC2A12, SLC2A14, SLC2A2, SLC2A3, SLC2A5,
SLC2A6, SLC30A2, SLC30A5, SLC30A6, SLC30A7, SLC30A9, SLC31A1, SLC31A2, SLC32A1, SLC33A1, SLC34A1, SLC35A2, SLC35A3, SLC35B3, SLC35D4, SLC35E2A, SLC35F2, SLC35F4, SLC35F6, SLC35H1, SLC36A1, SLC36A4, SLC37A1, SLC37A2, SLC37A3,
SLC38A10, SLC38A11, SLC38A12, SLC38A2, SLC38A4, SLC38A5, SLC38A7, SLC39A10, SLC39A13, SLC39A14, SLC39A2, SLC39A3, SLC39A5, SLC39A8, SLC39A9, SLC3A2, SLC41A1, SLC41A2, SLC41A3, SLC43A1, SLC43A3, SLC44A5, SLC46A3, SLC47A2, SLC49A3,
SLC4A11, SLC4A1AP, SLC4A2, SLC4A4, SLC4A5, SLC4A7, SLC4A8, SLC4A9, SLC51B, SLC52A1, SLC52A3, SLC5A5, SLC5A6, SLC5A7, SLC5A9, SLC60A2, SLC61A1, SLC66A1, SLC66A1LP, SLC66A2, SLC67A2, SLC68A1, SLC6A11, SLC6A13, SLC6A14,
SLC6A15, SLC6A20, SLC6A3, SLC6A5, SLC6A7, SLC6A8, SLC75A1, SLC7A10, SLC7A2, SLC7A3, SLC7A5, SLC7A6OS, SLC8A1, SLC8A3, SLC8B1, SLC9A1, SLC9A2, SLC9A5, SLC9A6, SLC9A7, SLC9A8, SLC9A9, SLC9B1, SLC9B2, SLC9C2,
SLCO5A1, SLF2, SLFN14, SLFN5, SLIRP, SLIT2, SLIT3, SLITRK2, SLITRK3, SLITRK5, SLITRK6, SLMAP, SLTM, SLU7, SLURP1, SLX1B, SLX4, SLX4IP, SLX9, SMAD2, SMAD4, SMAD5, SMAD7, SMAD9, SMAGP,
SMAP1, SMAP2, SMARCA2, SMARCA5, SMARCAD1, SMARCAL1, SMARCB1, SMARCC1, SMARCC2, SMARCD1, SMARCE1, SMC1A, SMC3, SMC4, SMC5, SMC6, SMCO2, SMCO3, SMCO4, SMCR8, SMDT1, SMG6, SMG7, SMG8, SMG9,
SMIM2, SMIM23, SMIM24, SMIM29, SMIM7, SMN2, SMO, SMOC1, SMOX, SMPD1, SMPD2, SMPD3, SMPD4, SMPDL3A, SMPDL3B, SMTN, SMTNL1, SMTNL2, SMYD3, SMYD4, SMYD5, SNAI1, SNAI2, SNAI3, SNAP29,
SNAP47, SNAPC4, SNAPIN, SNCAIP, SND1, SNF8, SNIP1, SNN, SNORC, SNRK, SNRNP200, SNRNP25, SNRNP27, SNRNP35, SNRNP40, SNRNP48, SNRNP70, SNRPA, SNRPA1, SNRPC, SNRPD1, SNRPD2, SNRPD3, SNRPG, SNTA1,
SNTB1, SNU13, SNUPN, SNW1, SNX1, SNX12, SNX14, SNX15, SNX16, SNX17, SNX18, SNX21, SNX25, SNX30, SNX31, SNX32, SNX33, SNX5, SNX8, SNX9, SOAT2, SOBP, SOCS1, SOCS2, SOCS3,
SOCS4, SOCS5, SOD1, SOD2, SOD3, SON, SORBS1, SORBS2, SORCS1, SORL1, SOS1, SOS2, SOST, SOWAHB, SOWAHC, SOWAHD, SOX11, SOX15, SOX17, SOX2, SOX30, SOX4, SOX6, SOX7, SOX8,
SOX9, SP1, SP100, SP110, SP2, SP4, SP6, SPACA9, SPAG1, SPAG16, SPAG17, SPAG4, SPAG5, SPAG6, SPAG7, SPAG9, SPANXB1, SPANXC, SPANXD, SPANXN4, SPARCL1, SPART, SPAST, SPATA17, SPATA20,
SPATA21, SPATA24, SPATA2L, SPATA31D1, SPATA31F1, SPATA31G1, SPATA31H1, SPATA32, SPATA33, SPATA45, SPATA9, SPATC1, SPATS2, SPATS2L, SPC24, SPC25, SPCS2, SPDL1, SPDYC, SPEF1, SPEN, SPG11, SPG21, SPHK1, SPHKAP,
SPIC, SPICE1, SPIDR, SPIN1, SPIN2A, SPIN2B, SPINDOC, SPINK2, SPINK5, SPINK6, SPINK7, SPINK8, SPINK9, SPINT1, SPIRE1, SPIRE2, SPMAP1, SPMIP3, SPMIP5, SPMIP6, SPMIP9, SPN, SPNS1, SPOCK1, SPON2,
SPOPL, SPP1, SPPL2A, SPR, SPRED1, SPRR1A, SPRR3, SPRR4, SPRY1, SPRY2, SPRY4, SPRYD3, SPRYD4, SPRYD7, SPSB3, SPTA1, SPTAN1, SPTB, SPTBN1, SPTBN2, SPTBN4, SPTLC1, SPTLC3, SPTY2D1, SPX,
SPZ1, SQLE, SQSTM1, SRA1, SRARP, SRBD1, SRC, SRCAP, SREBF2, SREK1, SREK1IP1, SRF, SRFBP1, SRGAP2, SRM, SRP19, SRP54, SRP68, SRP72, SRPK1, SRPK2, SRPK3, SRPRB, SRPX2, SRRM1,
SRRM2, SRRM4, SRRM5, SRRT, SRSF1, SRSF10, SRSF11, SRSF2, SRSF3, SRSF4, SRSF5, SRSF6, SRSF7, SRSF9, SS18, SS18L1, SSB, SSBP1, SSBP2, SSC5D, SSH2, SSMEM1, SSR1, SSR3, SSR4,
SSTR1, SSTR2, SSX1, SSX2, SSX2B, SSX3, SSX4, SSX5, ST13, ST18, ST3GAL1, ST3GAL5, ST3GAL6, ST6GALNAC1, ST6GALNAC2, ST6GALNAC3, ST7, ST7-OT4, ST8SIA1, ST8SIA3, ST8SIA4, ST8SIA6, STAB1, STAC, STAC2,
STAG1, STAG2, STAG3, STAM, STAM2, STAMBP, STAP2, STAR, STARD13, STARD3, STARD3NL, STARD4, STARD5, STARD6, STARD7, STARD8, STARD9, STAT2, STAT3, STAT5A, STAT5B, STAT6, STAU1, STAU2, STC1,
STC2, STEAP1, STEAP2, STEAP3, STEEP1, STIM1, STIM2, STING1, STIP1, STK11, STK11IP, STK16, STK17A, STK26, STK32A, STK32B, STK33, STK35, STK36, STK38, STK38L, STK39, STK4, STK40, STKLD1,
STMN1, STMN4, STN1, STOM, STOML1, STOML2, STOML3, STON1, STON2, STOX1, STPG4, STRA8, STRADB, STRAP, STRIP1, STRIP2, STRN, STUB1, STX10, STX11, STX16, STX17, STX19, STX2, STX4,
STX6, STX7, STX8, STXBP3, STXBP4, STXBP5, STXBP6, STYX, STYXL1, SUB1, SUCLA2, SUCLG1, SUCLG2, SUCO, SUDS3, SUFU, SUGCT, SUGP1, SUGP2, SUGT1, SULF1, SULT1C2, SULT1C3, SULT1C4, SULT1E1,
SULT2A1, SULT2B1, SUMF1, SUMF2, SUMO1, SUMO2, SUMO4, SUN2, SUOX, SUPT16H, SUPT20H, SUPT3H, SUPT5H, SUPT6H, SUPT7L, SUPV3L1, SURF1, SURF2, SURF6, SUSD2, SUSD3, SUSD4, SUZ12, SV2B, SV2C,
SVBP, SVEP1, SVIL, SVIP, SVOPL, SWI5, SWSAP1, SWT1, SYAP1, SYBU, SYCP2L, SYDE1, SYF2, SYK, SYMPK, SYNCRIP, SYNDIG1L, SYNE1, SYNE2, SYNGR1, SYNJ2, SYNPO, SYNPO2, SYNPO2L, SYNRG,
SYPL2, SYT10, SYT12, SYT15, SYT16, SYT17, SYT2, SYT5, SYT6, SYT8, SYT9, SYTL1, SYTL2, SYTL3, SZRD1, SZT2, TAAR1, TAB1, TAB3, TAC1, TACC1, TACC2, TACC3, TACO1, TACSTD2,
TADA1, TADA2B, TADA3, TAF1, TAF10, TAF13, TAF15, TAF1A, TAF1D, TAF1L, TAF4, TAF5, TAF6, TAF6L, TAF7, TAF8, TAF9B, TAFA2, TAFA5, TAGAP, TALDO1, TAMALIN, TANC2, TANGO6, TANK,
TAOK1, TAOK2, TAOK3, TAPBPL, TAPT1, TARBP2, TARDBP, TARS1, TARS2, TAS1R1, TAS2R42, TASOR2, TASP1, TATDN1, TATDN2, TATDN3, TAX1BP1, TAX1BP3, TBATA, TBC1D10B, TBC1D12, TBC1D13, TBC1D14, TBC1D15, TBC1D19,
TBC1D2, TBC1D21, TBC1D22A, TBC1D22B, TBC1D23, TBC1D24, TBC1D25, TBC1D26, TBC1D28, TBC1D2B, TBC1D3, TBC1D30, TBC1D3B, TBC1D3C, TBC1D3F, TBC1D3H, TBC1D4, TBC1D5, TBC1D8B, TBC1D9, TBC1D9B, TBCA, TBCC, TBCD, TBCEL,
TBCK, TBK1, TBKBP1, TBL1X, TBL1XR1, TBL1Y, TBL3, TBP, TBPL2, TBR1, TBX10, TBX18, TBX19, TBX2, TBX22, TBX4, TBX5, TC2N, TCEA1, TCEA2, TCEA3, TCEAL2, TCERG1, TCF12, TCF20,
TCF21, TCF25, TCF3, TCF4, TCF7L2, TCFL5, TCHH, TCIM, TCIRG1, TCN1, TCOF1, TCP1, TCP11L1, TCP11L2, TCTA, TCTN1, TDG, TDO2, TDRD1, TDRD10, TDRD12, TDRD15, TDRD3, TDRD5, TDRD7,
TDRD9, TDRKH, TDRP, TEAD3, TEAD4, TEC, TECPR1, TECR, TEDC1, TEDC2, TEF, TEK, TEKT2, TEKT4, TEKTL1, TELO2, TENM1, TENM2, TENM3, TENT4A, TENT5A, TENT5C, TENT5D, TEP1, TERB1,
TERB2, TERF2, TERF2IP, TES, TESC, TESK2, TESMIN, TESPA1, TET1, TET2, TET3, TEX13B, TEX14, TEX22, TEX26, TEX29, TEX35, TEX9, TF, TFAM, TFAP2A, TFAP2B, TFAP2D, TFAP4, TFB1M,
TFB2M, TFCP2L1, TFDP1, TFDP2, TFE3, TFEC, TFIP11, TFPI, TFPT, TFR2, TFRC, TGDS, TGFA, TGFB1I1, TGFB3, TGFBR3, TGIF1, TGIF2LY, TGM1, TGM2, TGM5, TGM6, TGOLN2, TGS1, THADA,
THAP11, THAP12, THAP5, THAP7, THAP9, THBD, THBS1, THBS2, THEM4, THEM6, THG1L, THOC2, THOC3, THOC6, THOC7, THOP1, THRA, THRAP3, THRB, THRSP, THSD4, THUMPD2, THUMPD3, THYN1, TIAM1,
TIAM2, TICAM1, TIFA, TIGAR, TIGD1, TIGD3, TIGD4, TIGD6, TIGD7, TIMCC, TIMELESS, TIMM10, TIMM10B, TIMM13, TIMM17A, TIMM17B, TIMM21, TIMM23B, TIMM29, TIMM44, TIMM50, TIMM8A, TIMM8B, TIMM9, TIMMDC1,
TIMP2, TIMP3, TIMP4, TINAG, TIPARP, TIPE3, TIPIN, TIPRL, TIRAP, TJAP1, TJP1, TJP2, TJP3, TKT, TKTL2, TLCD2, TLCD3B, TLDC2, TLE1, TLE2, TLE3, TLK1, TLN1, TLR4, TLR7,
TLR9, TLX2, TLX3, TM2D1, TM2D2, TM2D3, TM7SF3, TM9SF1, TM9SF3, TM9SF4, TMA16, TMA7, TMBIM1, TMBIM6, TMC1, TMC2, TMC5, TMC6, TMC7, TMC8, TMCC1, TMCC3, TMCO6, TMED1, TMED10,
TMED2, TMED3, TMED4, TMED9, TMEFF2, TMEM102, TMEM107, TMEM108, TMEM109, TMEM115, TMEM116, TMEM119, TMEM120B, TMEM121, TMEM126A, TMEM126B, TMEM127, TMEM128, TMEM130, TMEM131L, TMEM132B, TMEM132C, TMEM134, TMEM138, TMEM139,
TMEM143, TMEM144, TMEM150A, TMEM151A, TMEM154, TMEM156, TMEM160, TMEM161A, TMEM164, TMEM165, TMEM168, TMEM170B, TMEM171, TMEM176B, TMEM177, TMEM181, TMEM182, TMEM184C, TMEM192, TMEM196, TMEM200A, TMEM200C, TMEM202, TMEM203, TMEM208,
TMEM215, TMEM218, TMEM222, TMEM229A, TMEM229B, TMEM230, TMEM231, TMEM232, TMEM233, TMEM237, TMEM243, TMEM245, TMEM248, TMEM252, TMEM254, TMEM255B, TMEM258, TMEM259, TMEM263, TMEM266, TMEM268, TMEM35B, TMEM37, TMEM38B, TMEM39A,
TMEM39B, TMEM40, TMEM41A, TMEM41B, TMEM43, TMEM44, TMEM45A, TMEM47, TMEM50B, TMEM51-AS2, TMEM52B, TMEM61, TMEM62, TMEM63C, TMEM64, TMEM65, TMEM67, TMEM68, TMEM69, TMEM70, TMEM74, TMEM79, TMEM87A, TMEM87B, TMEM88,
TMEM8B, TMEM9, TMEM98, TMEM9B, TMIE, TMIGD1, TMOD3, TMPO, TMPRSS11B, TMPRSS11D, TMPRSS11F, TMPRSS12, TMPRSS3, TMPRSS4, TMPRSS7, TMTC1, TMTC2, TMTC3, TMTC4, TMUB1, TMUB2, TMX1, TMX2, TMX3, TMX4,
TNC, TNFAIP3, TNFAIP6, TNFRSF10A, TNFRSF10B, TNFRSF10C, TNFRSF11B, TNFRSF13B, TNFRSF14, TNFRSF17, TNFRSF19, TNFRSF1A, TNFRSF1B, TNFRSF21, TNFSF10, TNFSF12, TNFSF13B, TNFSF15, TNFSF18, TNFSF4, TNFSF9, TNIK, TNIP1, TNIP2, TNIP3,
TNK2, TNKS, TNMD, TNN, TNNT1, TNPO1, TNPO2, TNPO3, TNR, TNRC18, TNRC6A, TNS1, TNS4, TOB1, TOB2, TOGARAM2, TOLLIP, TOM1, TOM1L1, TOM1L2, TOMM20, TOMM20L, TOMM22, TOMM40, TOMM5,
TOMM6, TOMM70, TOP1, TOP1MT, TOP2A, TOP2B, TOP3A, TOP6BL, TOPAZ1, TOPBP1, TOPORS, TOR1A, TOR1AIP1, TOR1B, TOR3A, TOX4, TP53, TP53AIP1, TP53BP1, TP53BP2, TP53I11, TP53I3, TP53INP1, TP53RK, TP63,
TP73, TPBG, TPCN2, TPD52, TPD52L1, TPD52L2, TPD52L3, TPGS2, TPH1, TPH2, TPK1, TPM4, TPP2, TPPP2, TPR, TPRA1, TPRG1, TPRKB, TPRN, TPRX1, TPSAB1, TPSD1, TPST1, TPT1, TPX2,
TRA2B, TRABD, TRABD2A, TRADD, TRAF1, TRAF2, TRAF3IP2, TRAF3IP3, TRAF4, TRAF5, TRAF6, TRAF7, TRAIP, TRAK1, TRAK2, TRAM1, TRAM2, TRAP1, TRAPPC1, TRAPPC11, TRAPPC12, TRAPPC14, TRAPPC2, TRAPPC2L, TRAPPC3,
TRAPPC4, TRAPPC6A, TRAPPC6B, TRAPPC8, TRARG1, TRDMT1, TRDN, TREM1, TREM2, TREML2, TREML4, TRERF1, TREX1, TRH, TRIAP1, TRIB2, TRIB3, TRIM11, TRIM13, TRIM14, TRIM17, TRIM21, TRIM22, TRIM23, TRIM24,
TRIM25, TRIM28, TRIM29, TRIM32, TRIM33, TRIM35, TRIM37, TRIM38, TRIM41, TRIM42, TRIM43, TRIM44, TRIM47, TRIM49C, TRIM5, TRIM51, TRIM55, TRIM64C, TRIM65, TRIM66, TRIM67, TRIM68, TRIM69, TRIM7, TRIM71,
TRIML2, TRIOBP, TRIP11, TRIP12, TRIP4, TRIP6, TRIR, TRMT1, TRMT10B, TRMT10C, TRMT112, TRMT13, TRMT2A, TRMT5, TRMT6, TRMT61B, TRMT9B, TRMU, TRNAU1AP, TRNT1, TRO, TROAP, TRPA1, TRPC1, TRPC4AP,
TRPC7, TRPM1, TRPM4, TRPM5, TRPM6, TRPM7, TRPM8, TRPT1, TRPV2, TRRAP, TSACC, TSC1, TSEN15, TSEN2, TSEN34, TSEN54, TSFM, TSG101, TSGA10, TSHR, TSHZ1, TSHZ2, TSHZ3, TSKU, TSLIG1,
TSLIG2, TSLIG3A, TSLIG3B, TSLIG3C, TSNAXIP1, TSPAN12, TSPAN15, TSPAN16, TSPAN19, TSPAN32, TSPAN6, TSPAN9, TSPO, TSPOAP1, TSPYL1, TSPYL2, TSPYL4, TSR1, TSR2, TSR3, TSSC4, TST, TSTD1, TSTD2, TTC12,
TTC19, TTC21A, TTC21B, TTC22, TTC23, TTC24, TTC27, TTC31, TTC32, TTC33, TTC38, TTC39A, TTC4, TTC5, TTC7A, TTC7B, TTC9C, TTF1, TTF2, TTI1, TTI2, TTK, TTLL1, TTLL10, TTLL12,
TTLL13, TTLL2, TTLL5, TTLL6, TTLL7, TTLL8, TTLL9, TTN, TTPAL, TTR, TUBA1A, TUBA1B, TUBA1C, TUBA3C, TUBA3E, TUBA4A, TUBA8, TUBAL3, TUBB1, TUBB2A, TUBB2B, TUBB3, TUBB4A, TUBB4B, TUBB6,
TUBB8, TUBD1, TUBE1, TUBG1, TUBG2, TUBGCP2, TUBGCP3, TUBGCP4, TUBGCP5, TUBGCP6, TUFM, TUFT1, TULP2, TULP4, TUSC1, TUSC3, TUT7, TVP23A, TWNK, TWSG1, TXLNA, TXLNB, TXLNG, TXN, TXN2,
TXNDC11, TXNDC16, TXNDC17, TXNDC8, TXNDC9, TXNIP, TXNL1, TXNRD1, TXNRD2, TXNRD3, TYK2, TYMP, TYMSOS, TYROBP, TYSND1, TYW1, TYW2, TYW3, TYW5, U2AF1, U2AF1L4, U2AF2, U2SURP, UAP1L1, UBA1,
UBA2, UBA3, UBA52, UBAC1, UBAP1, UBAP2, UBAP2L, UBASH3B, UBB, UBC, UBE2C, UBE2E1, UBE2E2, UBE2E3, UBE2F, UBE2G1, UBE2H, UBE2I, UBE2J1, UBE2K, UBE2L6, UBE2M, UBE2N, UBE2NL, UBE2O,
UBE2S, UBE2U, UBE2W, UBE2Z, UBE3A, UBE3B, UBE3D, UBE4A, UBFD1, UBL4B, UBL7, UBLCP1, UBQLN1, UBQLN2, UBQLNL, UBR1, UBR2, UBR3, UBR4, UBR5, UBR7, UBTD1, UBTD2, UBTF, UBXN10,
UBXN4, UBXN6, UBXN7, UCHL3, UCHL5, UCK1, UCKL1, UCMA, UCN, UCN3, UCP1, UCP2, UCP3, UEVLD, UFC1, UFM1, UFSP1, UFSP2, UGDH, UGGT2, UGT2A1, UIMC1, ULBP3, ULK2, ULK3,
ULK4, UMOD, UMODL1-AS1, UMPS, UNC13C, UNC45A, UNC50, UNC5C, UNC5D, UNC93A, UNC93B1, UNG, UNK, UPF1, UPF3B, UQCC1, UQCC2, UQCC3, UQCC4, UQCC5, UQCC6, UQCRB, UQCRC1, UQCRC2, UQCRFS1,
UQCRH, UQCRQ, URB1, URB2, URGCP, URM1, UROC1, UROD, UROS, USE1, USF1, USF3, USH1C, USH1G, USO1, USP1, USP10, USP13, USP17L10, USP17L13, USP17L15, USP17L18, USP17L2, USP17L20, USP17L21,
USP18, USP20, USP22, USP24, USP25, USP28, USP30, USP31, USP33, USP34, USP36, USP37, USP42, USP43, USP44, USP45, USP47, USP48, USP49, USP5, USP50, USP53, USP54, USP6, USP6NL,
USP7, USP9X, USPL1, UST, UTP11, UTP14C, UTP18, UTP23, UTP25, UTP3, UTP4, UTP6, UTRN, UTS2B, UTY, UVSSA, UXS1, UXT, VAMP1, VAMP5, VAMP7, VAMP8, VAPA, VAPB, VASH1,
VASH2, VASP, VAV2, VAV3, VBP1, VCAM1, VCF1, VCF2, VCL, VCP, VCPKMT, VDAC1, VDAC2, VEGFA, VEGFD, VENTX, VEPH1, VEZF1, VEZT, VGLL4, VIM, VIP, VIPAS39, VIPR1, VIPR2,
VIRMA, VIT, VLDLR, VMA12, VMA22, VMO1, VMP1, VNN3P, VPREB1, VPS13A, VPS13B, VPS13C, VPS16, VPS18, VPS25, VPS26A, VPS26C, VPS28, VPS29, VPS33A, VPS33B, VPS35, VPS36, VPS37A, VPS37B,
VPS37C, VPS41, VPS45, VPS4A, VPS4B, VPS51, VPS53, VPS9D1, VRK1, VRK2, VRK3, VSIG1, VSIG2, VSTM1, VSTM2A, VSTM4, VSTM5, VSX2, VTA1, VTI1A, VTI1B, VWA1, VWA2, VWA3A, VWA5A,
VWA5B1, VWA8, VWC2, VWCE, VWF, VXN, WAC, WAPL, WAS, WASF1, WASF2, WASF3, WASH4P, WASHC2A, WASHC4, WASHC5, WASL, WBP1, WBP11, WBP1L, WBP4, WDCP, WDFY3, WDFY4, WDHD1,
WDPCP, WDR1, WDR11, WDR12, WDR18, WDR19, WDR24, WDR25, WDR26, WDR3, WDR33, WDR36, WDR37, WDR41, WDR44, WDR46, WDR47, WDR48, WDR53, WDR54, WDR55, WDR59, WDR5B, WDR62, WDR7,
WDR70, WDR72, WDR75, WDR77, WDR81, WDR87, WDR88, WDR90, WDR93, WEE2, WFDC1, WFDC3, WFDC9, WFIKKN1, WFIKKN2, WHAMM, WHRN, WIF1, WIPF2, WIPF3, WIPI1, WIZ, WNK1, WNK2, WNK3,
WNK4, WNT16, WNT7B, WNT8B, WNT9B, WRAP53, WRAP73, WRN, WRNIP1, WSCD2, WTAP, WWC1, WWC2, WWC3, WWOX, WWP1, WWP2, WWTR1, XAF1, XAGE2, XAGE3, XAGE5, XBP1, XG, XIAP,
XIRP2, XK, XKR3, XKR4, XKR6, XKRX, XPA, XPC, XPNPEP1, XPO1, XPO5, XPOT, XRCC1, XRCC4, XRCC5, XRCC6, XRN1, XRN2, XTBD1, XYLB, XYLT1, YAE1, YAF2, YAP1, YARS1,
YARS2, YBEY, YBX1, YBX3, YES1, YI025, YI029, YIPF1, YIPF2, YIPF4, YIPF7, YJU2, YJU2B, YK004, YK019, YKT6, YLPM1, YO026, YOD1, YP010, YP021, YPEL1, YPEL2, YPEL3, YPEL4,
YPEL5, YQ037, YRDC, YTHDC1, YTHDF2, YU007, YWHAB, YWHAE, YWHAG, YWHAH, YWHAQ, YWHAZ, YY1, YY2, ZAP70, ZAR1L, ZBED11, ZBED2, ZBED4, ZBED5, ZBED8, ZBED8L, ZBTB1, ZBTB10, ZBTB11,
ZBTB14, ZBTB17, ZBTB2, ZBTB21, ZBTB26, ZBTB3, ZBTB32, ZBTB33, ZBTB34, ZBTB35, ZBTB37, ZBTB39, ZBTB4, ZBTB41, ZBTB44, ZBTB45, ZBTB48, ZBTB5, ZBTB7A, ZBTB7B, ZBTB8A, ZC2HC1A, ZC2HC1B, ZC2HC1C, ZC3H11A,
ZC3H11D, ZC3H12A, ZC3H12C, ZC3H12D, ZC3H13, ZC3H14, ZC3H15, ZC3H18, ZC3H3, ZC3H4, ZC3H6, ZC3H7A, ZC3H8, ZC3HAV1, ZC3HC1, ZC4H2, ZCCHC10, ZCCHC12, ZCCHC17, ZCCHC24, ZCCHC4, ZCCHC7, ZCCHC8, ZCCHC9, ZCWPW1,
ZCWPW2, ZDBF2, ZDHHC1, ZDHHC11, ZDHHC11B, ZDHHC12, ZDHHC18, ZDHHC20, ZDHHC23, ZDHHC24, ZDHHC3, ZDHHC5, ZDHHC7, ZDHHC9, ZEB1, ZFAND1, ZFAND2A, ZFAND2B, ZFAND4, ZFAND5, ZFAND6, ZFC3H1, ZFHX2, ZFHX3, ZFHX4,
ZFP28, ZFP3, ZFP30, ZFP36, ZFP36L1, ZFP41, ZFP42, ZFP69B, ZFP90, ZFPL1, ZFPM2, ZFR, ZFR2, ZFTRAF1, ZFX, ZFY, ZFYVE16, ZFYVE19, ZFYVE27, ZFYVE28, ZGLP1, ZGPAT, ZHX2, ZIC3, ZIC4,
ZIK1, ZIM3, ZKSCAN1, ZKSCAN2, ZKSCAN3, ZKSCAN4, ZKSCAN5, ZKSCAN7, ZKSCAN8, ZMAT2, ZMAT5, ZMIZ2, ZMPSTE24, ZMYM2, ZMYM3, ZMYM4, ZMYM5, ZMYND10, ZMYND11, ZMYND19, ZMYND8, ZNF106, ZNF114, ZNF124, ZNF134,
ZNF135, ZNF142, ZNF143, ZNF146, ZNF148, ZNF16, ZNF160, ZNF165, ZNF169, ZNF18, ZNF180, ZNF184, ZNF185, ZNF19, ZNF195, ZNF2, ZNF20, ZNF200, ZNF207, ZNF213, ZNF215, ZNF217, ZNF219, ZNF22, ZNF226,
ZNF227, ZNF23, ZNF232, ZNF233, ZNF235, ZNF24, ZNF248, ZNF25, ZNF250, ZNF263, ZNF266, ZNF267, ZNF268, ZNF274, ZNF276, ZNF277, ZNF280A, ZNF280C, ZNF280D, ZNF282, ZNF287, ZNF296, ZNF3, ZNF30, ZNF300,
ZNF304, ZNF318, ZNF320, ZNF322, ZNF326, ZNF329, ZNF33A, ZNF33B, ZNF34, ZNF341, ZNF343, ZNF346, ZNF35, ZNF354A, ZNF354B, ZNF354C, ZNF362, ZNF366, ZNF367, ZNF37A, ZNF382, ZNF383, ZNF384, ZNF391, ZNF394,
ZNF396, ZNF397, ZNF404, ZNF407, ZNF408, ZNF410, ZNF414, ZNF417, ZNF419, ZNF420, ZNF426, ZNF428, ZNF436, ZNF438, ZNF439, ZNF44, ZNF440, ZNF443, ZNF444, ZNF445, ZNF446, ZNF45, ZNF451, ZNF454, ZNF460,
ZNF467, ZNF470, ZNF471, ZNF473, ZNF474, ZNF48, ZNF480, ZNF484, ZNF485, ZNF487, ZNF488, ZNF490, ZNF497, ZNF500, ZNF501, ZNF502, ZNF503, ZNF507, ZNF511, ZNF512, ZNF512B, ZNF514, ZNF516, ZNF518B, ZNF521,
ZNF526, ZNF527, ZNF529, ZNF530, ZNF532, ZNF540, ZNF541, ZNF543, ZNF544, ZNF546, ZNF547, ZNF549, ZNF551, ZNF554, ZNF555, ZNF557, ZNF558, ZNF559, ZNF565, ZNF567, ZNF569, ZNF570, ZNF572, ZNF573, ZNF575,
ZNF577, ZNF579, ZNF580, ZNF581, ZNF582, ZNF583, ZNF584, ZNF586, ZNF587, ZNF589, ZNF592, ZNF593, ZNF598, ZNF599, ZNF606, ZNF607, ZNF608, ZNF609, ZNF610, ZNF613, ZNF614, ZNF615, ZNF618, ZNF619, ZNF620,
ZNF622, ZNF623, ZNF624, ZNF628, ZNF638, ZNF639, ZNF641, ZNF644, ZNF646, ZNF649, ZNF653, ZNF655, ZNF658, ZNF66, ZNF660, ZNF662, ZNF667, ZNF668, ZNF669, ZNF670, ZNF672, ZNF677, ZNF678, ZNF682, ZNF683,
ZNF684, ZNF687, ZNF688, ZNF689, ZNF69, ZNF691, ZNF695, ZNF696, ZNF7, ZNF70, ZNF700, ZNF701, ZNF703, ZNF704, ZNF707, ZNF709, ZNF71, ZNF710, ZNF711, ZNF717, ZNF740, ZNF746, ZNF749, ZNF750, ZNF75A,
ZNF75D, ZNF76, ZNF763, ZNF766, ZNF768, ZNF770, ZNF773, ZNF774, ZNF776, ZNF777, ZNF778, ZNF780A, ZNF780B, ZNF782, ZNF783, ZNF784, ZNF787, ZNF79, ZNF791, ZNF792, ZNF793, ZNF799, ZNF8, ZNF80, ZNF800,
ZNF804A, ZNF804B, ZNF81, ZNF813, ZNF816, ZNF827, ZNF83, ZNF830, ZNF839, ZNF84, ZNF844, ZNF846, ZNF85, ZNF852, ZNF860, ZNF862, ZNF891, ZNF90, ZNFX1, ZNG1A, ZNG1B, ZNG1E, ZNG1F, ZNHIT1, ZNHIT3,
ZNHIT6, ZNRD2, ZNRF1, ZNRF3, ZP1, ZPR1, ZRANB1, ZRANB2, ZRANB3, ZSCAN12, ZSCAN16, ZSCAN18, ZSCAN2, ZSCAN20, ZSCAN22, ZSCAN23, ZSCAN29, ZSCAN30, ZSCAN31, ZSCAN4, ZSCAN5A, ZSCAN5B, ZSCAN5C, ZSCAN9, ZSWIM1,
ZSWIM2, ZSWIM5, ZSWIM7, ZSWIM8, ZUP1, ZW10, ZWILCH, ZWINT, ZYX
